Phenotype: haploinsufficient (part 8 of 12)
Species: Saccharomyces cerevisiae S288C
Database: Saccharomyces Genome Database phenotype annotations
Description: The heterozygous diploid displays a decreased growth rate relative to a diploid that is homozygous wild type at that locus.
Identifier: APO:0000152
Parent terms: is a fitness
Child terms with annotated genes: haploinsufficient (NVP-BHS345) (21)
Aspect: observable

Genes whose perturbation gives this phenotype, continued:
- RPL7B: null, heterozygous diploid, competitive growth, turbidostat growth in FPM medium, Relative growth score: -0.0036 PMID:22244311
- YGR161W-C (uncharacterized protein): null, heterozygous diploid, competitive growth, conditions that mimic Phase II of a batch fermentation (equi PMID:24040173
- YVC1: null, heterozygous diploid, competitive growth, turbidostat growth in FPM medium, Relative growth score: -0.0031 PMID:22244311; null, heterozygous diploid, low-metal minimal medium, slow growth in minimal synthetic medium containing low amounts of essential metals; alleviated by Mn PMID:30678234
- ERV25: null, heterozygous diploid, competitive growth, turbidostat growth in FPM medium, Relative growth score: -0.0065 PMID:22244311
- JEM1: null, heterozygous diploid, competitive growth, turbidostat growth in FPM medium, Relative growth score: -0.0033 PMID:22244311
- RPS0A: null, heterozygous diploid, competitive growth PMID:15716499; null, heterozygous diploid, competitive growth, turbidostat growth in FPM medium, Relative growth score: -0.0063 PMID:22244311
- CDC28: null, heterozygous diploid, systematic mutation set PMID:29768403
- RPL2B: null, heterozygous diploid, competitive growth PMID:15716499; null, heterozygous diploid, competitive growth, turbidostat growth in FPM medium, Relative growth score: -0.0036 PMID:22244311
- POR1: null, heterozygous diploid, competitive growth, turbidostat growth in FPM medium, Relative growth score: -0.0072 PMID:22244311
- SIS2: null, heterozygous diploid, competitive growth, turbidostat growth in FPM medium, Relative growth score: -0.0029 PMID:22244311
- SPO77: null, heterozygous diploid, competitive growth, turbidostat growth in FPM medium, Relative growth score: -0.0042 PMID:22244311
- SET3: null, heterozygous diploid, competitive growth, turbidostat growth in FPM medium, Relative growth score: -0.004 PMID:22244311
- POL31: null, heterozygous diploid, systematic mutation set PMID:29768403
- YPL080C: null, heterozygous diploid, competitive growth, turbidostat growth in FPM medium, Relative growth score: -0.0049 PMID:22244311
- NUP60 (FG-nucleoporin NUP60): null, heterozygous diploid, competitive growth PMID:15716499; null, heterozygous diploid, competitive growth, turbidostat growth in FPM medium, Relative growth score: -0.0308 PMID:22244311
- MRX14: null, heterozygous diploid, competitive growth, turbidostat growth in FPM medium, Relative growth score: -0.0035 PMID:22244311
- PGU1: null, heterozygous diploid, competitive growth, turbidostat growth in FPM medium, Relative growth score: -0.007 PMID:22244311
- EGT2: null, heterozygous diploid, competitive growth, turbidostat growth in FPM medium, Relative growth score: -0.0037 PMID:22244311; null, heterozygous diploid, competitive growth, conditions that mimic Phase II of a batch fermentation (equi PMID:24040173
- USV1: null, heterozygous diploid, competitive growth, turbidostat growth in FPM medium, Relative growth score: -0.0068 PMID:22244311
- TAX4: null, heterozygous diploid, competitive growth, turbidostat growth in FPM medium, Relative growth score: -0.0035 PMID:22244311
- PUN1: null, heterozygous diploid, competitive growth, turbidostat growth in FPM medium, Relative growth score: -0.0062 PMID:22244311
- YML012C-A: null, heterozygous diploid, competitive growth, turbidostat growth in FPM medium, Relative growth score: -0.0068 PMID:22244311
- YDL057W: null, heterozygous diploid, competitive growth, turbidostat growth in FPM medium, Relative growth score: -0.0068 PMID:22244311
- FUN14: null, heterozygous diploid, competitive growth, turbidostat growth in FPM medium, Relative growth score: -0.0083 PMID:22244311; null, heterozygous diploid, competitive growth, conditions that mimic Phase I of a batch fermentation (equiv PMID:24040173
- GSR1: null, heterozygous diploid, competitive growth, turbidostat growth in FPM medium, Relative growth score: -0.0065 PMID:22244311
- YME2: null, heterozygous diploid, competitive growth, turbidostat growth in FPM medium, Relative growth score: -0.0066 PMID:22244311
- BMT2: null, heterozygous diploid, competitive growth, turbidostat growth in FPM medium, Relative growth score: -0.0035 PMID:22244311
- TUB2: null, heterozygous diploid, systematic mutation set PMID:29768403
- NOG1 (putative GTPase NOG1): null, heterozygous diploid, competitive growth PMID:15716499; null, heterozygous diploid, competitive growth, turbidostat growth in FPM medium, Relative growth score: -0.0036 PMID:22244311
- SRP101: null, heterozygous diploid, systematic mutation set PMID:29768403
- PRP18: null, heterozygous diploid, competitive growth, turbidostat growth in FPM medium, Relative growth score: -0.0036 PMID:22244311
- UBC4: null, heterozygous diploid, competitive growth, turbidostat growth in FPM medium, Relative growth score: -0.003 PMID:22244311
- YKL036C: null, heterozygous diploid, systematic mutation set PMID:29768403
- VPS52: null, heterozygous diploid, competitive growth, turbidostat growth in FPM medium, Relative growth score: -0.0309 PMID:22244311
- YAL066W: null, heterozygous diploid, competitive growth, turbidostat growth in FPM medium, Relative growth score: -0.0096 PMID:22244311
- RPL9A: null, heterozygous diploid, competitive growth, turbidostat growth in FPM medium, Relative growth score: -0.0063 PMID:22244311
- ECO1: null, heterozygous diploid, systematic mutation set PMID:29768403
- CWC2: null, heterozygous diploid, systematic mutation set PMID:29768403
- PRE1 (proteasome core particle subunit beta 4): null, heterozygous diploid, competitive growth, turbidostat growth in FPM medium, Relative growth score: -0.0055 PMID:22244311; null, heterozygous diploid, systematic mutation set PMID:29768403
- MHO1: null, heterozygous diploid, competitive growth, turbidostat growth in FPM medium, Relative growth score: -0.0024 PMID:22244311
- YCL046W: null, heterozygous diploid, competitive growth, turbidostat growth in FPM medium, Relative growth score: -0.0051 PMID:22244311
- SPE1: null, heterozygous diploid, competitive growth, turbidostat growth in FPM medium, Relative growth score: -0.0045 PMID:22244311
- APC1 (anaphase promoting complex subunit 1): null, heterozygous diploid, systematic mutation set PMID:29768403
- YDR249C: null, heterozygous diploid, competitive growth, conditions that mimic Phase I of a batch fermentation (equiv PMID:24040173
- RPP1A: null, heterozygous diploid, competitive growth PMID:15716499
- YLR198C: null, heterozygous diploid, competitive growth, turbidostat growth in FPM medium, Relative growth score: -0.0046 PMID:22244311; null, heterozygous diploid, systematic mutation set PMID:29768403
- RIX7: null, heterozygous diploid, systematic mutation set PMID:29768403
- TAH1: null, heterozygous diploid, competitive growth, turbidostat growth in FPM medium, Relative growth score: -0.005 PMID:22244311
- IRC8: null, heterozygous diploid, competitive growth, turbidostat growth in FPM medium, Relative growth score: -0.003 PMID:22244311
- YLL054C: null, heterozygous diploid, competitive growth, turbidostat growth in FPM medium, Relative growth score: -0.0055 PMID:22244311
- HHT2: null, heterozygous diploid, competitive growth, turbidostat growth in FPM medium, Relative growth score: -0.0236 PMID:22244311
- DFR1 (dihydrofolate reductase): null, heterozygous diploid, competitive growth, turbidostat growth in FPM medium, Relative growth score: -0.0031 PMID:22244311
- TAF12: null, heterozygous diploid, competitive growth PMID:15716499; null, heterozygous diploid, competitive growth, turbidostat growth in FPM medium, Relative growth score: -0.0037 PMID:22244311; null, heterozygous diploid, systematic mutation set PMID:29768403
- DID4: null, heterozygous diploid, competitive growth, turbidostat growth in FPM medium, Relative growth score: -0.0063 PMID:22244311
- VTI1: null, heterozygous diploid, competitive growth, turbidostat growth in FPM medium, Relative growth score: -0.0044 PMID:22244311; null, heterozygous diploid, systematic mutation set PMID:29768403
- CYS4 (cystathionine beta-synthase CYS4): null, heterozygous diploid, competitive growth, conditions that mimic Phase II of a batch fermentation (equi PMID:24040173
- RAD18 (E3 ubiquitin-protein ligase RAD18): null, heterozygous diploid, competitive growth, turbidostat growth in FPM medium, Relative growth score: -0.0173 PMID:22244311
- ILV3: null, heterozygous diploid, competitive growth, turbidostat growth in FPM medium, Relative growth score: -0.0058 PMID:22244311
- YIR043C: null, heterozygous diploid, competitive growth, turbidostat growth in FPM medium, Relative growth score: -0.0038 PMID:22244311
- YKL118W: null, heterozygous diploid, competitive growth, turbidostat growth in FPM medium, Relative growth score: -0.005 PMID:22244311
- STU1: null, heterozygous diploid, systematic mutation set PMID:29768403
- YOL162W: null, heterozygous diploid, competitive growth, turbidostat growth in FPM medium, Relative growth score: -0.003 PMID:22244311
- PFK26: null, heterozygous diploid, competitive growth, turbidostat growth in FPM medium, Relative growth score: -0.0035 PMID:22244311
- TIF5: null, heterozygous diploid, systematic mutation set PMID:29768403
- RVB2: null, heterozygous diploid, competitive growth PMID:15716499; null, heterozygous diploid PMID:17302941; null, heterozygous diploid, competitive growth, turbidostat growth in FPM medium, Relative growth score: -0.0348 PMID:22244311; 1 more
- YDR526C: null, heterozygous diploid, systematic mutation set PMID:29768403
- YER068C-A: null, heterozygous diploid, competitive growth, turbidostat growth in FPM medium, Relative growth score: -0.005 PMID:22244311
- POL1: null, heterozygous diploid, systematic mutation set PMID:29768403
- SMT1: null, heterozygous diploid, competitive growth, turbidostat growth in FPM medium, Relative growth score: -0.0029 PMID:22244311
- YSC84: null, heterozygous diploid, competitive growth, turbidostat growth in FPM medium, Relative growth score: -0.003 PMID:22244311
- MRP51: null, heterozygous diploid, competitive growth, turbidostat growth in FPM medium, Relative growth score: -0.0053 PMID:22244311; null, heterozygous diploid, competitive growth, conditions that mimic Phase I of a batch fermentation (equiv PMID:24040173
- ERG13: null, heterozygous diploid, competitive growth, turbidostat growth in FPM medium, Relative growth score: -0.0055 PMID:22244311; null, heterozygous diploid, systematic mutation set PMID:29768403
- SLX1: null, heterozygous diploid, competitive growth, turbidostat growth in FPM medium, Relative growth score: -0.0027 PMID:22244311
- RPT5: null, heterozygous diploid, competitive growth, turbidostat growth in FPM medium, Relative growth score: -0.0105 PMID:22244311
- IES4: null, heterozygous diploid, competitive growth, turbidostat growth in FPM medium, Relative growth score: -0.0048 PMID:22244311
- SKA1 (Ska1p): null, heterozygous diploid, competitive growth, turbidostat growth in FPM medium, Relative growth score: -0.0153 PMID:22244311
- RPL7A: null, heterozygous diploid, competitive growth, turbidostat growth in FPM medium, Relative growth score: -0.0157 PMID:22244311
- PER1: null, heterozygous diploid, competitive growth, turbidostat growth in FPM medium, Relative growth score: -0.0142 PMID:22244311
- YJR115W: null, heterozygous diploid, competitive growth, turbidostat growth in FPM medium, Relative growth score: -0.003 PMID:22244311
- PDR12 (ATP-binding cassette multidrug transporter PDR12): null, heterozygous diploid, competitive growth, conditions that mimic Phase I of a batch fermentation (equiv PMID:24040173
- PEX31: null, heterozygous diploid, competitive growth, turbidostat growth in FPM medium, Relative growth score: -0.0062 PMID:22244311
- SSB1: null, heterozygous diploid, competitive growth, turbidostat growth in FPM medium, Relative growth score: -0.0067 PMID:22244311
- SPO13: null, heterozygous diploid, competitive growth, turbidostat growth in FPM medium, Relative growth score: -0.0035 PMID:22244311
- DIA4: null, heterozygous diploid, competitive growth PMID:15716499; null, heterozygous diploid, competitive growth, turbidostat growth in FPM medium, Relative growth score: -0.0376 PMID:22244311
- ANY1 (Any1p): null, heterozygous diploid, competitive growth, turbidostat growth in FPM medium, Relative growth score: -0.0085 PMID:22244311
- AMD2: null, heterozygous diploid, competitive growth, turbidostat growth in FPM medium, Relative growth score: -0.0037 PMID:22244311
- EMA17: null, heterozygous diploid, competitive growth, turbidostat growth in FPM medium, Relative growth score: -0.0045 PMID:22244311
- ZUO1: null, heterozygous diploid, competitive growth, turbidostat growth in FPM medium, Relative growth score: -0.0038 PMID:22244311; null, heterozygous diploid, competitive growth, conditions that mimic Phase I of a batch fermentation (equiv PMID:24040173
- YER091C-A: null, heterozygous diploid, competitive growth, turbidostat growth in FPM medium, Relative growth score: -0.0039 PMID:22244311
- DST1: null, heterozygous diploid, competitive growth, turbidostat growth in FPM medium, Relative growth score: -0.0029 PMID:22244311; null, heterozygous diploid, competitive growth, conditions that mimic Phase I of a batch fermentation (equiv PMID:24040173
- STB4: null, heterozygous diploid, competitive growth, turbidostat growth in FPM medium, Relative growth score: -0.0076 PMID:22244311; null, heterozygous diploid, competitive growth, conditions that mimic Phase II of a batch fermentation (equi PMID:24040173
- NSP1: null, heterozygous diploid, systematic mutation set PMID:29768403
- YFL032W: null, heterozygous diploid, competitive growth, turbidostat growth in FPM medium, Relative growth score: -0.0107 PMID:22244311
- SNF1: null, heterozygous diploid, competitive growth, turbidostat growth in FPM medium, Relative growth score: -0.0059 PMID:22244311
- RRN9: null, heterozygous diploid, systematic mutation set PMID:29768403
- RPL19A: null, heterozygous diploid, competitive growth PMID:15716499; null, heterozygous diploid, competitive growth, turbidostat growth in FPM medium, Relative growth score: -0.0075 PMID:22244311
- SED4: null, heterozygous diploid, competitive growth, turbidostat growth in FPM medium, Relative growth score: -0.0047 PMID:22244311
- CDC48: null, heterozygous diploid, systematic mutation set PMID:29768403
- YKL097C: null, heterozygous diploid, competitive growth, turbidostat growth in FPM medium, Relative growth score: -0.0046 PMID:22244311
- TUL1: null, heterozygous diploid, competitive growth, turbidostat growth in FPM medium, Relative growth score: -0.0051 PMID:22244311
- SYF1 (mRNA splicing protein SYF1): null, heterozygous diploid, systematic mutation set PMID:29768403
- RNY1: null, heterozygous diploid, competitive growth, turbidostat growth in FPM medium, Relative growth score: -0.0036 PMID:22244311
- MIT1: null, heterozygous diploid, competitive growth, turbidostat growth in FPM medium, Relative growth score: -0.0079 PMID:22244311
- RPL23A: null, heterozygous diploid, competitive growth, turbidostat growth in FPM medium, Relative growth score: -0.0157 PMID:22244311
- AKR1: null, heterozygous diploid, competitive growth, turbidostat growth in FPM medium, Relative growth score: -0.0181 PMID:22244311
- YRA1: null, heterozygous diploid, systematic mutation set PMID:29768403
- SSU72: null, heterozygous diploid, systematic mutation set PMID:29768403
- DOT1: null, heterozygous diploid, competitive growth, turbidostat growth in FPM medium, Relative growth score: -0.0038 PMID:22244311
- UTP4: null, heterozygous diploid, competitive growth PMID:15716499; null, heterozygous diploid, competitive growth, turbidostat growth in FPM medium, Relative growth score: -0.0068 PMID:22244311; null, heterozygous diploid, systematic mutation set PMID:29768403
- PET112: null, heterozygous diploid, competitive growth, turbidostat growth in FPM medium, Relative growth score: -0.0045 PMID:22244311
- COF1: null, heterozygous diploid, systematic mutation set PMID:29768403
- EXP1: null, heterozygous diploid, competitive growth, turbidostat growth in FPM medium, Relative growth score: -0.0019 PMID:22244311
- SNF3: null, heterozygous diploid, competitive growth, conditions that mimic Phase I of a batch fermentation (equiv PMID:24040173
- IMP3: null, heterozygous diploid, competitive growth PMID:15716499; null, heterozygous diploid, systematic mutation set PMID:29768403
- YOL150C: null, heterozygous diploid, competitive growth, turbidostat growth in FPM medium, Relative growth score: -0.0029 PMID:22244311
- SPG1: null, heterozygous diploid, competitive growth, turbidostat growth in FPM medium, Relative growth score: -0.0041 PMID:22244311
- EFB1: null, heterozygous diploid, competitive growth, turbidostat growth in FPM medium, Relative growth score: -0.008 PMID:22244311; null, heterozygous diploid, systematic mutation set PMID:29768403
- SHC1: null, heterozygous diploid, competitive growth, turbidostat growth in FPM medium, Relative growth score: -0.0026 PMID:22244311
- YJL193W: null, heterozygous diploid, competitive growth, turbidostat growth in FPM medium, Relative growth score: -0.0048 PMID:22244311
- DNL4: null, heterozygous diploid, competitive growth, conditions that mimic Phase II of a batch fermentation (equi PMID:24040173
- SIR3: null, heterozygous diploid, competitive growth, turbidostat growth in FPM medium, Relative growth score: -0.003 PMID:22244311
- CDC42: null, heterozygous diploid, competitive growth, turbidostat growth in FPM medium, Relative growth score: -0.0069 PMID:22244311; null, heterozygous diploid, systematic mutation set PMID:29768403
- RMR1: null, heterozygous diploid, competitive growth, conditions that mimic Phase I of a batch fermentation (equiv PMID:24040173
- GLY1: null, heterozygous diploid, competitive growth, turbidostat growth in FPM medium, Relative growth score: -0.01 PMID:22244311
- UBX6: null, heterozygous diploid, competitive growth, conditions that mimic Phase I of a batch fermentation (equiv PMID:24040173
- BRR2 (ATP-dependent RNA helicase BRR2): null, heterozygous diploid, competitive growth, turbidostat growth in FPM medium, Relative growth score: -0.0037 PMID:22244311; null, heterozygous diploid, systematic mutation set PMID:29768403
- YRF1-6: null, heterozygous diploid, competitive growth, turbidostat growth in FPM medium, Relative growth score: -0.0059 PMID:22244311
- YDR124W: null, heterozygous diploid, competitive growth, turbidostat growth in FPM medium, Relative growth score: -0.0057 PMID:22244311
- INA17: null, heterozygous diploid, competitive growth, conditions that mimic Phase II of a batch fermentation (equi PMID:24040173
- RPL42A: null, heterozygous diploid, systematic mutation set PMID:29768403
- EMC10: null, heterozygous diploid, competitive growth, turbidostat growth in FPM medium, Relative growth score: -0.0041 PMID:22244311
- YCR099C: null, heterozygous diploid, competitive growth, turbidostat growth in FPM medium, Relative growth score: -0.008 PMID:22244311
- RFA1: null, heterozygous diploid, competitive growth, turbidostat growth in FPM medium, Relative growth score: -0.0082 PMID:22244311; null, heterozygous diploid, systematic mutation set PMID:29768403
- BER1: null, heterozygous diploid, competitive growth, turbidostat growth in FPM medium, Relative growth score: -0.0037 PMID:22244311
- YPR015C: null, heterozygous diploid, competitive growth, conditions that mimic Phase I of a batch fermentation (equiv PMID:24040173
- APC11: null, heterozygous diploid, competitive growth, turbidostat growth in FPM medium, Relative growth score: -0.0044 PMID:22244311; null, heterozygous diploid, systematic mutation set PMID:29768403
- HSP150: null, heterozygous diploid, competitive growth, turbidostat growth in FPM medium, Relative growth score: -0.004 PMID:22244311
- DAL7: null, heterozygous diploid, competitive growth, turbidostat growth in FPM medium, Relative growth score: -0.0042 PMID:22244311
- PLB2: null, heterozygous diploid, competitive growth, turbidostat growth in FPM medium, Relative growth score: -0.0071 PMID:22244311
- PDR18: null, heterozygous diploid, competitive growth, turbidostat growth in FPM medium, Relative growth score: -0.0053 PMID:22244311
- MET16: null, heterozygous diploid, competitive growth, turbidostat growth in FPM medium, Relative growth score: -0.0029 PMID:22244311
- DIA1: null, heterozygous diploid, competitive growth, turbidostat growth in FPM medium, Relative growth score: -0.0091 PMID:22244311
- GPI19 (phosphatidylinositol N-acetylglucosaminyltransferase GPI19): null, heterozygous diploid, competitive growth, turbidostat growth in FPM medium, Relative growth score: -0.0109 PMID:22244311; null, heterozygous diploid, systematic mutation set PMID:29768403
- YDR442W: null, heterozygous diploid, competitive growth, turbidostat growth in FPM medium, Relative growth score: -0.0042 PMID:22244311
- ARG3: null, heterozygous diploid, competitive growth, turbidostat growth in FPM medium, Relative growth score: -0.0029 PMID:22244311
- TYS1: null, heterozygous diploid, systematic mutation set PMID:29768403
- RPT1: null, heterozygous diploid, competitive growth, turbidostat growth in FPM medium, Relative growth score: -0.0069 PMID:22244311; null, heterozygous diploid, systematic mutation set PMID:29768403
- PAI3: null, heterozygous diploid, competitive growth, turbidostat growth in FPM medium, Relative growth score: -0.003 PMID:22244311; null, heterozygous diploid, competitive growth, conditions that mimic Phase I of a batch fermentation (equiv PMID:24040173
- YHR131C: null, heterozygous diploid, competitive growth, turbidostat growth in FPM medium, Relative growth score: -0.002 PMID:22244311
- RPS7A: null, heterozygous diploid, competitive growth PMID:15716499
- SFH5: null, heterozygous diploid, competitive growth, turbidostat growth in FPM medium, Relative growth score: -0.0033 PMID:22244311
- YCR022C: null, heterozygous diploid, competitive growth, turbidostat growth in FPM medium, Relative growth score: -0.0039 PMID:22244311; null, heterozygous diploid, competitive growth, conditions that mimic Phase I of a batch fermentation (equiv PMID:24040173
- YPR012W: null, heterozygous diploid, competitive growth, turbidostat growth in FPM medium, Relative growth score: -0.0025 PMID:22244311
- PHA2: null, heterozygous diploid, competitive growth, turbidostat growth in FPM medium, Relative growth score: -0.0061 PMID:22244311
- DUS3: null, heterozygous diploid, competitive growth, turbidostat growth in FPM medium, Relative growth score: -0.0072 PMID:22244311
- SSA4: null, heterozygous diploid, competitive growth, conditions that mimic Phase I of a batch fermentation (equiv PMID:24040173
- EMA35 (Ema35p): null, heterozygous diploid, competitive growth, turbidostat growth in FPM medium, Relative growth score: -0.0068 PMID:22244311
- ATG29: null, heterozygous diploid, competitive growth, turbidostat growth in FPM medium, Relative growth score: -0.005 PMID:22244311; null, heterozygous diploid, competitive growth, conditions that mimic Phase I of a batch fermentation (equiv PMID:24040173
- AIM10: null, heterozygous diploid, competitive growth, turbidostat growth in FPM medium, Relative growth score: -0.0053 PMID:22244311
- MXR1: null, heterozygous diploid, competitive growth, turbidostat growth in FPM medium, Relative growth score: -0.0026 PMID:22244311
- HIP1 (histidine permease): null, heterozygous diploid, systematic mutation set PMID:29768403
- DBP5: null, heterozygous diploid, competitive growth, turbidostat growth in FPM medium, Relative growth score: -0.0028 PMID:22244311
- TAF3: null, heterozygous diploid, systematic mutation set PMID:29768403
- SPC34: null, heterozygous diploid, systematic mutation set PMID:29768403
- FRS1: null, heterozygous diploid, systematic mutation set PMID:29768403
- MNN5: null, heterozygous diploid, competitive growth, turbidostat growth in FPM medium, Relative growth score: -0.0027 PMID:22244311
- HAC1: null, heterozygous diploid, competitive growth, turbidostat growth in FPM medium, Relative growth score: -0.0174 PMID:22244311
- YBL055C: null, heterozygous diploid, competitive growth, turbidostat growth in FPM medium, Relative growth score: -0.0048 PMID:22244311
- MCH4: null, heterozygous diploid, competitive growth, turbidostat growth in FPM medium, Relative growth score: -0.0027 PMID:22244311
- YPR197C: null, heterozygous diploid, competitive growth, turbidostat growth in FPM medium, Relative growth score: -0.0288 PMID:22244311
- LAG1: null, heterozygous diploid, competitive growth, turbidostat growth in FPM medium, Relative growth score: -0.0042 PMID:22244311
- SSL1: null, heterozygous diploid, systematic mutation set PMID:29768403
- PGA1: null, heterozygous diploid, systematic mutation set PMID:29768403
- LSM5: null, heterozygous diploid, systematic mutation set PMID:29768403
- ILV2: null, heterozygous diploid, competitive growth, turbidostat growth in FPM medium, Relative growth score: -0.002 PMID:22244311
- YFL051C: null, heterozygous diploid, competitive growth, turbidostat growth in FPM medium, Relative growth score: -0.0062 PMID:22244311
- RPA43: null, heterozygous diploid, competitive growth, turbidostat growth in FPM medium, Relative growth score: -0.0045 PMID:22244311; null, heterozygous diploid, systematic mutation set PMID:29768403
- MRPL38: null, heterozygous diploid, competitive growth, turbidostat growth in FPM medium, Relative growth score: -0.004 PMID:22244311
- OXP1: null, heterozygous diploid, competitive growth, turbidostat growth in FPM medium, Relative growth score: -0.0033 PMID:22244311
- MED1 (Med1p): null, heterozygous diploid, competitive growth, turbidostat growth in FPM medium, Relative growth score: -0.0077 PMID:22244311
- YMR086C-A: null, heterozygous diploid, competitive growth, turbidostat growth in FPM medium, Relative growth score: -0.0058 PMID:22244311
- PLB1: null, heterozygous diploid, competitive growth, turbidostat growth in FPM medium, Relative growth score: -0.008 PMID:22244311
- YPR063C: null, heterozygous diploid, competitive growth, turbidostat growth in FPM medium, Relative growth score: -0.0034 PMID:22244311
- CDC4 (SCF ubiquitin ligase complex subunit CDC4): null, heterozygous diploid, systematic mutation set PMID:29768403
- PRP5: null, heterozygous diploid, systematic mutation set PMID:29768403
- PET54: null, heterozygous diploid, competitive growth, turbidostat growth in FPM medium, Relative growth score: -0.0028 PMID:22244311
- GTT3: null, heterozygous diploid, competitive growth, turbidostat growth in FPM medium, Relative growth score: -0.0298 PMID:22244311
- RVB1: null, heterozygous diploid PMID:17302941; null, heterozygous diploid, competitive growth, turbidostat growth in FPM medium, Relative growth score: -0.0086 PMID:22244311; null, heterozygous diploid, systematic mutation set PMID:29768403
- TOM5: null, heterozygous diploid, competitive growth, turbidostat growth in FPM medium, Relative growth score: -0.0037 PMID:22244311
- MBB1 (Mbb1p): null, heterozygous diploid, competitive growth, turbidostat growth in FPM medium, Relative growth score: -0.0041 PMID:22244311
- MRPL9: null, heterozygous diploid, competitive growth, turbidostat growth in FPM medium, Relative growth score: -0.0029 PMID:22244311
- ABD1: null, heterozygous diploid, competitive growth PMID:15716499
- TRM9: null, heterozygous diploid, competitive growth, turbidostat growth in FPM medium, Relative growth score: -0.0088 PMID:22244311
- BET4: null, heterozygous diploid, competitive growth, turbidostat growth in FPM medium, Relative growth score: -0.0039 PMID:22244311; null, heterozygous diploid, systematic mutation set PMID:29768403
- YNL028W: null, heterozygous diploid, competitive growth, turbidostat growth in FPM medium, Relative growth score: -0.0048 PMID:22244311
- FLC1: null, heterozygous diploid, competitive growth, conditions that mimic Phase II of a batch fermentation (equi PMID:24040173
- HMS1: null, heterozygous diploid, competitive growth, conditions that mimic Phase II of a batch fermentation (equi PMID:24040173
- POL12: null, heterozygous diploid, competitive growth, turbidostat growth in FPM medium, Relative growth score: -0.0023 PMID:22244311
- ARE1: null, heterozygous diploid, competitive growth, turbidostat growth in FPM medium, Relative growth score: -0.0037 PMID:22244311
- PEX27: null, heterozygous diploid, competitive growth, turbidostat growth in FPM medium, Relative growth score: -0.0054 PMID:22244311
- CDC24: null, heterozygous diploid, systematic mutation set PMID:29768403
- ANP1: null, heterozygous diploid, competitive growth, turbidostat growth in FPM medium, Relative growth score: -0.0076 PMID:22244311
- FAF1: null, heterozygous diploid, systematic mutation set PMID:29768403
- YAE1: null, heterozygous diploid, systematic mutation set PMID:29768403
- TSC11: null, heterozygous diploid, systematic mutation set PMID:29768403
- YPL044C: null, heterozygous diploid, competitive growth, turbidostat growth in FPM medium, Relative growth score: -0.0031 PMID:22244311
- YOP1: null, heterozygous diploid, competitive growth, turbidostat growth in FPM medium, Relative growth score: -0.0048 PMID:22244311
- RIB5: null, heterozygous diploid, systematic mutation set PMID:29768403
- MAK10: null, heterozygous diploid, competitive growth, turbidostat growth in FPM medium, Relative growth score: -0.0053 PMID:22244311
- ERV1: null, heterozygous diploid, systematic mutation set PMID:29768403
- INO4: null, heterozygous diploid, competitive growth, turbidostat growth in FPM medium, Relative growth score: -0.0114 PMID:22244311; null, heterozygous diploid, competitive growth, conditions that mimic Phase I of a batch fermentation (equiv PMID:24040173
